# Pitavastatin

Organism: Homo sapiens
Source: Harmonizome dataset DrugBank Drug Targets
Set type: drug
Association: protein-drug associations by manual literature curation
Measurement: association by literature curation

Genes (10):
- ABCC2 (ATP binding cassette subfamily C member 2)
- ABCG2 (ATP binding cassette subfamily G member 2 (JR blood group))
- HMGCR (3-hydroxy-3-methylglutaryl-CoA reductase)
- ORM1 (orosomucoid 1)
- SLC10A1 (solute carrier family 10 member 1)
- SLCO1B1 (solute carrier organic anion transporter family member 1B1)
- SLCO1B3 (solute carrier organic anion transporter family member 1B3)
- SLCO2B1 (solute carrier organic anion transporter family member 2B1)
- UGT1A3 (UDP glucuronosyltransferase family 1 member A3)
- UGT2B7 (UDP glucuronosyltransferase family 2 member B7)

Link: http://www.drugbank.ca/drugs/DB08860
